# dichotomous subdivision of terminal units involved in lung branching

Organism: Bos taurus
Source: Gene Ontology annotations
Aspect: biological process
Evidence codes: ISS sequence or structural similarity

The process in which a lung bud bifurcates.

Genes annotated directly (1):
- CTSH (cathepsin H): involved in, ISS

Identifier: GO:0060448
Synonyms: bud bifurcation involved in lung branching
Parent terms: is a dichotomous subdivision of an epithelial terminal unit; part of epithelial tube branching involved in lung morphogenesis
